Organism: Homo sapiens
Source: MSigDB 2026.2.Hs, GO biological process

Members (67):
- ILDR1 (immunoglobulin like domain containing receptor 1)
- OCEL1 (occludin/ELL domain containing 1)
- ECT2 (epithelial cell transforming 2)
- TGFB3 (transforming growth factor beta 3)
- RAC1 (Rac family small GTPase 1)
- IL17A (interleukin 17A)
- CLDN9 (claudin 9)
- PRKACA (protein kinase cAMP-activated catalytic subunit alpha)
- CLDN3 (claudin 3)
- LSR (lipolysis stimulated lipoprotein receptor)
- FRMPD2 (FERM and PDZ domain containing 2)
- SNAI1 (snail family transcriptional repressor 1)
- MIR105-1 (microRNA 105-1)
- CLDN1 (claudin 1)
- MYLK3 (myosin light chain kinase 3)
- PRKCH (protein kinase C eta)
- TGFBR1 (transforming growth factor beta receptor 1)
- PARD3 (par-3 family cell polarity regulator)
- TNF (tumor necrosis factor)
- CLDN18 (claudin 18)
- ROCK1 (Rho associated coiled-coil containing protein kinase 1)
- SLC39A9 (solute carrier family 39 member 9)
- ACVRL1 (activin A receptor like type 1)
- CLDN11 (claudin 11)
- GDF2 (growth differentiation factor 2)
- MIR142 (microRNA 142)
- MPP7 (MAGUK p55 scaffold protein 7)
- AFDN (afadin, adherens junction formation factor)
- NPHP1 (nephrocystin 1)
- ARL2 (ARF like GTPase 2)
- DLG1 (discs large MAGUK scaffold protein 1)
- TJP1 (tight junction protein 1)
- GRHL2 (grainyhead like transcription factor 2)
- F11R (F11 receptor)
- CLDN5 (claudin 5)
- IKBKB (inhibitor of nuclear factor kappa B kinase subunit beta)
- POF1B (POF1B actin binding protein)
- CRB3 (crumbs cell polarity complex component 3)
- PATJ (PATJ crumbs cell polarity complex component)
- DSG3 (desmoglein 3)
- ROCK2 (Rho associated coiled-coil containing protein kinase 2)
- TBCD (tubulin folding cofactor D)
- ABCC8 (ATP binding cassette subfamily C member 8)
- MICALL2 (MICAL like 2)
- CLDN6 (claudin 6)
- PDCD6IP (programmed cell death 6 interacting protein)
- STRN (striatin)
- ACTG1 (actin gamma 1)
- EPHA2 (EPH receptor A2)
- SNAI2 (snail family transcriptional repressor 2)
- MARVELD3 (MARVEL domain containing 3)
- MPDZ (multiple PDZ domain crumbs cell polarity complex component)
- CDH5 (cadherin 5)
- ESAM (endothelial cell adhesion molecule)
- PAK2 (p21 (RAC1) activated kinase 2)
- RAB13 (RAB13, member RAS oncogene family)
- NPHP4 (nephrocystin 4)
- MYO1C (myosin IC)
- PECAM1 (platelet and endothelial cell adhesion molecule 1)
- IL1B (interleukin 1 beta)
- CLDN19 (claudin 19)
- APC (APC regulator of Wnt signaling pathway)
- MARVELD2 (MARVEL domain containing 2)
- OCLN (occludin)
- PLEC (plectin)
- EPHB2 (EPH receptor B2)
- RAMP2 (receptor activity modifying protein 2)

Gene set: GOBP_TIGHT_JUNCTION_ORGANIZATION
tight junction organization
Exact source: GO:0120193
